# Hyperammonemic encephalopathy due to carbonic anhydrase VA deficiency

Organism: Homo sapiens
Source: Orphanet rare diseases and associated genes

A rare, hereditary inborn error of metabolism characterized by an acute onset of encephalopathy in infancy or early childhood. Apart from these episodic acute events, the disorder shows a relatively benign course. Multiple metabolic abnormalities are present, including metabolic acidosis, respiratory alkalosis, hypoglycemia, increased serum lactate and alanine.

Associated genes (1):
- CA5A (carbonic anhydrase 5A): disease-causing germline mutation(s), PMID:24530203

Identifier: ORPHA:401948
Parent terms: is a Disorder of urea cycle metabolism and ammonia detoxification; is a Disorder of branched-chain amino acid metabolism; is a Gluconeogenesis disorder; is a Neurometabolic disease
